# N-acetyl-gamma-glutamyl-phosphate reductase (NADP+) activity

Organism: Dictyostelium discoideum
Source: Gene Ontology annotations
Aspect: molecular function
Evidence codes: IEA electronic annotation; ISS sequence or structural similarity

Catalysis of the reaction: N-acetyl-L-glutamate 5-semialdehyde + NADP+ + phosphate = N-acetyl-5-glutamyl phosphate + NADPH + H+.

Genes annotated directly (1):
- argC (N-acetyl-gamma-glutamyl-phosphate reductase): enables, IEA; ISS

Identifier: GO:0003942
Parent terms: is a oxidoreductase activity, acting on the aldehyde or oxo group of donors, NAD or NADP as acceptor
